Organism: Homo sapiens
Source: miEAA, miRBase Seed family mature

microRNAs (1):
hsa-miR-4474-5p

microRNA set: UAGUCUC
